# gall bladder (part 3 of 3)

Organism: Sus scrofa
Source: TISSUES (Jensen lab), experiments channel; confidence from 1 to 5
Aspect: BrendaTissueOBO

A small, pear-shaped muscular sac, located under the right lobe of the liver, in which bile secreted by the liver is stored until needed by the body for digestion.

Genes annotated directly: confidence 1, Array, continued:
NFKB1, NFKBIA, NFKBIL1, NFKBIZ, NFS1, NFYB, NFYC, NGEF, NGLY1, NHEJ1, NHERF1, NHERF2, NHLRC2, NHS, NHSL1, NHSL3, NIBAN2, NICN1, NID2, NIF3L1, NIFK, NIN, NIPAL1, NIPAL3, NIPAL4,
NIPBL, NIPSNAP1, NIPSNAP3A, NIT1, NIT2, NKAPD1, NKD1, NKRF, NKTR, NLGN1, NLK, NLRC5, NLRP12, NME1, NME4, NME6, NME7, NMNAT2, NMT1, NNAT, NNT, NOL11, NOL12, NOL3, NOL4L,
NOM1, NONO, NOP10, NOP53, NOP58, NOTCH2, NOTCH4, NOVA1, NOVA2, NPAS2, NPC1, NPC2, NPEPL1, NPEPPS, NPL, NPPC, NPR1, NPRL3, NPW, NQO2, NR1D1, NR1D2, NR1H2, NR2C2, NR2C2AP,
NR2F1, NR3C1, NR4A1, NR4A2, NR4A3, NR5A2, NRBP1, NRDC, NREP, NRF1, NRM, NRP1, NRROS, NRSN2, NRXN2, NSD2, NSDHL, NSF, NSFL1C, NSUN2, NT5C2, NT5DC1, NTAN1, NTAQ1, NTM,
NTN4, NTN5, NTRK2, NTRK3, NUAK1, NUBP1, NUCB1, NUDCD1, NUDT21, NUDT7, NUMA1, NUP153, NUP155, NUP205, NUP210, NUP214, NUP50, NUP85, NUP98, NUS1, NXF1, NXN, NXT2, OAF, OAS1,
OBSL1, OCRL, ODF2L, OFD1, OGDH, OGFOD1, OGFOD2, OGFRL1, OGN, OGT, OLFM1, OLFM4, OLFML2A, OLFML3, OMD, ONECUT1, OPHN1, OPTN, OR13G1, OR51E1, OR51E2, ORAI3, ORC4, ORMDL1, ORMDL2,
ORMDL3, OSBPL1A, OSBPL3, OSCAR, OSMR, OSR1, OSTC, OSTF1, OSTM1, OTOS, OTUD4, OXR1, OXSR1, P2RX5, P2RY1, P3H1, P4HA2, PA2G4, PABIR2, PABPC1L, PABPC4, PABPN1L, PACS1, PACSIN2, PAEP,
PAF1, PAFAH1B1, PAFAH1B2, PAFAH1B3, PAFAH2, PAG1, PALS1, PAN2, PAN3, PANK1, PANK2, PANK3, PANK4, PAPOLA, PAPPA, PAPSS2, PAQR5, PARD3B, PARD6B, PARG, PARK7, PARL, PARM1, PARN, PARP1,
PARP12, PARP14, PARP16, PARP2, PARP3, PARP4, PARP8, PATZ1, PAX2, PAXBP1, PBX3, PBXIP1, PCBD1, PCBP4, PCCA, PCCB, PCDH1, PCDH15, PCDH7, PCDH9, PCF11, PCGF2, PCGF5, PCIF1, PCM1,
PCNA, PCNX1, PCNX4, PCSK1N, PCSK5, PCSK6, PCSK7, PCYT1A, PDAP1, PDCD11, PDCD1LG2, PDCD4, PDCD5, PDCL3, PDE10A, PDE1A, PDE3A, PDE4B, PDE5A, PDE6D, PDE8A, PDGFC, PDGFRL, PDIA5, PDK3,
PDLIM5, PDP1, PDPK1, PDPR, PDS5B, PDSS2, PDXK, PDZD8, PDZRN3, PEA15, PEAK1, PEBP1, PECAM1, PECR, PEDS1, PEF1, PEG3, PELI2, PELO, PEMT, PEPD, PER1, PERM1, PES1, PEX1,
PEX19, PEX5, PEX6, PFAS, PFKFB2, PFKFB3, PFKL, PFN1, PGAM2, PGAM5, PGAP1, PGAP6, PGD, PGLYRP1, PGM1, PGM2, PGM2L1, PGP, PGRMC1, PGS1, PHACTR3, PHB1, PHC3, PHETA1, PHETA2,
PHEX, PHF11, PHF12, PHF19, PHF2, PHIP, PHKA2, PHLDA1, PHLDA2, PHRF1, PHTF2, PHYHIPL, PI15, PI4K2A, PI4KB, PIAS3, PIGA, PIGC, PIGN, PIGO, PIGP, PIGT, PIGU, PIGV, PIH1D1,
PIK3AP1, PIK3C2B, PIK3C2G, PIK3IP1, PIK3R5, PIKFYVE, PIM1, PINX1, PIP4K2A, PIP4K2B, PIP4K2C, PIP4P1, PIP5K1A, PIP5KL1, PIR, PISD, PITPNA, PITPNB, PITPNM2, PITPNM3, PITRM1, PJA2, PKD2, PKDCC, PKIA,
PKN2, PKP4, PLA1A, PLA2G2C, PLA2G3, PLA2G7, PLA2R1, PLAC9, PLAGL1, PLAT, PLAUR, PLBD2, PLCB1, PLEC, PLEK2, PLEKHA1, PLEKHA3, PLEKHA5, PLEKHA8, PLEKHB2, PLEKHF1, PLEKHG2, PLEKHM1, PLEKHM3, PLEKHO1,
PLIN1, PLK1, PLK2, PLLP, PLOD1, PLOD3, PLPBP, PLPP4, PLPP5, PLSCR4, PLXDC1, PLXNA1, PLXNA4, PLXNB1, PLXNB3, PLXNC1, PM20D2, PMEPA1, PMPCB, PNISR, PNP, PNPLA2, POC1B, PODXL, POF1B,
POFUT2, POFUT4, POGK, POGZ, POLD3, POLH, POLR1D, POLR1H, POLR2A, POLR2B, POLR2C, POLR2G, POLR2H, POLR2J, POLR2M, POLR3A, POLR3GL, POLR3K, POM121C, PON2, POP7, POPDC1, POPDC3, POT1, POU2F1,
POU6F1, PPA1, PPARD, PPARG, PPCS, PPFIBP1, PPHLN1, PPIE, PPIF, PPIG, PPIL2, PPIL3, PPIL4, PPIP5K1, PPL, PPM1B, PPM1F, PPM1L, PPP1R10, PPP1R12B, PPP1R12C, PPP1R15A, PPP1R15B, PPP1R3C, PPP1R3D,
PPP1R7, PPP1R9A, PPP2R1B, PPP2R2A, PPP2R5A, PPP2R5C, PPP3CA, PPP4R2, PPP4R3A, PPP6C, PPP6R1, PPP6R2, PPP6R3, PPT1, PPTC7, PPWD1, PRAP1, PRCC, PRCP, PRDM1, PRDM4, PRDX3, PRDX4, PREB, PRELID3B,
PREP, PREX1, PRICKLE2, PRKAA1, PRKAA2, PRKAB2, PRKAG1, PRKAG2, PRKAR1A, PRKAR2B, PRKCE, PRKCI, PRKD1, PRKD2, PRKD3, PRKN, PRM1, PRMT1, PRMT2, PRMT5, PROCR, PROM2, PRORP, PRP4K, PRPF39,
PRPF40A, PRPF6, PRPS1, PRR13, PRR14L, PRR30, PRRG1, PRRT1, PRRT3, PRSS23, PRTFDC1, PRUNE1, PRXL2C, PSAT1, PSEN1, PSKH1, PSMA3, PSMB3, PSMB7, PSMC1, PSMC5, PSMD1, PSMD10, PSMD11, PSMD3,
PSMD7, PSMD8, PSME1, PSME2, PSME3, PSME4, PSMF1, PSPC1, PTAR1, PTBP2, PTCH1, PTDSS1, PTEN, PTGER3, PTGES, PTGES2, PTGFRN, PTGS1, PTN, PTOV1, PTPN1, PTPN11, PTPN12, PTPN13, PTPN14,
PTPN21, PTPN3, PTPN4, PTPN9, PTPRA, PTPRB, PTPRC, PTPRD, PTPRE, PTPRG, PTPRU, PTRH1, PTTG1IP, PUF60, PUM1, PUM2, PUM3, PUS1, PUS10, PWWP3B, PXDC1, PXDN, PXMP4, PYGB, PYGL,
PYGO1, PYURF, QPCT, QPRT, QRICH1, QSOX1, QTMAN, R3HDM1, RAB11A, RAB11FIP1, RAB13, RAB14, RAB18, RAB19, RAB22A, RAB23, RAB25, RAB27A, RAB27B, RAB29, RAB2A, RAB30, RAB31, RAB35, RAB36,
RAB3B, RAB3D, RAB3GAP1, RAB3GAP2, RAB40B, RAB6A, RAB8B, RAB9A, RABAC1, RABEP1, RABIF, RAC2, RAD21, RADIL, RAE1, RAI14, RAI2, RALA, RALB, RALBP1, RALGAPA1, RALGDS, RALY, RAMP1, RAMP2,
RAN, RANBP1, RANBP10, RANBP9, RANGAP1, RAP1GAP, RAP1GAP2, RAP2C, RAPGEF1, RAPGEF2, RAPH1, RARA, RASAL2, RASGEF1A, RASGRP1, RASIP1, RASL11B, RASSF8, RB1, RBBP5, RBBP6, RBBP7, RBCK1, RBFOX2, RBL1,
RBL2, RBM10, RBM15, RBM18, RBM22, RBM26, RBM38, RBM5, RBM6, RBM7, RBM8A, RBMS1, RBMS2, RBPJ, RBPMS, RBPMS2, RBSN, RC3H1, RC3H2, RCAN1, RCAN2, RCBTB1, RCC2, RCN2, RCOR1,
RCOR3, RCSD1, RDH11, RDX, RECK, REEP6, RELCH, RELN, RELT, REPIN1, REPS1, RER1, RERE, REST, RET, RETREG1, RETREG2, RETREG3, RETSAT, REV3L, RFC2, RFK, RFLNA, RFX1, RFX7,
RGL1, RGL2, RGMA, RGPD4, RGS1, RGS10, RGS16, RGS4, RGS6, RHBDF1, RHBDF2, RHEB, RHNO1, RHOA, RHOBTB1, RHOH, RHOJ, RHOQ, RHOT1, RHOU, RHPN2, RIC3, RIC8B, RICTOR, RIF1,
RIGI, RILPL1, RIN3, RING1, RIOK3, RIPK2, RIPK3, RIT1, RLIM, RMDN1, RMI2, RMND5A, RNASE1, RNASEK, RNASET2, RNF103, RNF11, RNF111, RNF114, RNF115, RNF125, RNF13, RNF139, RNF144A, RNF145,
RNF146, RNF149, RNF150, RNF152, RNF157, RNF167, RNF170, RNF181, RNF19A, RNF2, RNF224, RNF26, RNF41, RNF44, RNFT2, RNGTT, RNPEPL1, RNPS1, ROBO1, ROCK1, ROCK2, ROR1, RORA, RPA3, RPAP2,
RPE, RPF2, RPL13A, RPL21, RPL27, RPL27A, RPL3, RPL32, RPL35, RPL38, RPL39, RPL7, RPLP1, RPP21, RPP25L, RPP30, RPP38, RPP40, RPRD1B, RPS19, RPS2, RPS23, RPS25, RPS27, RPS27A,
RPS6KA3, RPS6KB1, RPS6KC1, RPS8, RPUSD3, RRAGC, RRP15, RRP1B, RSC1A1, RSF1, RSL1D1, RSPRY1, RSRC2, RTCB, RTF1, RTL1, RTL6, RTN4R, RTN4RL1, RTTN, RUBCN, RUFY2, RUNX1, RUNX1T1, RUNX3,
RUVBL1, RWDD4, RXRB, RYBP, RYK, RYR2, S100A2, S1PR3, SACK1A, SACM1L, SALL2, SAMD4B, SAMD8, SAP130, SAP30BP, SAP30L, SAR1A, SARAF, SARM1, SARS1, SAV1, SBDS, SBF1, SBNO1, SBNO2,
SC5D, SCAF11, SCAF4, SCAF8, SCAI, SCAMP2, SCAMP3, SCAND1, SCAPER, SCARA3, SCARA5, SCARB1, SCART1, SCD, SCD5, SCFD1, SCFD2, SCIN, SCLY, SCMH1, SCML1, SCNN1A, SCO1, SCPEP1, SCRN2,
SCYL2, SDC2, SDC3, SDCBP2, SDE2, SDF4, SDK1, SEC11A, SEC11C, SEC14L1, SEC22C, SEC23A, SEC23B, SEC23IP, SEC24B, SEC24C, SEC61A1, SEC61B, SEC62, SEC63, SECISBP2L, SEL1L3, SELENBP1, SELENOM, SELENON,
SEM1, SEMA3B, SEMA3C, SEMA4D, SEMA4G, SEMA5A, SEMA6D, SENP1, SENP3, SENP5, SEPTIN11, SEPTIN2, SEPTIN5, SEPTIN7, SEPTIN9, SERBP1, SERINC1, SERINC3, SERPINB1, SERPINB9, SERPINE1, SERPINE2, SERTAD2, SERTAD3, SESN1,
SESN3, SESTD1, SET, SETD2, SETD3, SETD5, SETD7, SETX, SF3A3, SF3B3, SF3B4, SFMBT2, SFRP2, SFXN3, SFXN4, SFXN5, SGCA, SGCD, SGCE, SGK1, SGMS1, SGPL1, SGPP1, SGPP2, SGSM1,
SGSM3, SH2B3, SH3BGRL, SH3BGRL2, SH3BP2, SH3BP5L, SH3D19, SH3GLB1, SH3GLB2, SH3KBP1, SH3PXD2A, SH3PXD2B, SH3RF1, SH3YL1, SHANK1, SHC1, SHISA5, SHISA9, SHISAL1, SHOC2, SHQ1, SHROOM3, SHTN1, SIDT2, SIGIRR,
SIK3, SIKE1, SIN3A, SIPA1L1, SKA2, SKIC2, SKIC8, SKP2, SLA-DMB, SLA2, SLC10A3, SLC10A7, SLC11A1, SLC12A6, SLC12A7, SLC14A1, SLC15A1, SLC15A2, SLC16A1, SLC16A5, SLC16A7, SLC17A5, SLC18A2, SLC19A1, SLC1A5,
SLC22A17, SLC22A23, SLC25A1, SLC25A11, SLC25A12, SLC25A17, SLC25A24, SLC25A28, SLC25A29, SLC25A35, SLC25A36, SLC25A37, SLC25A38, SLC25A4, SLC25A43, SLC25A44, SLC26A1, SLC26A6, SLC28A2, SLC29A3, SLC2A10, SLC2A11, SLC2A12, SLC2A13, SLC2A2,
SLC2A4, SLC2A8, SLC30A1, SLC30A5, SLC30A6, SLC30A7, SLC30A9, SLC33A2, SLC35A2, SLC35A3, SLC35A5, SLC35B1, SLC35B4, SLC35E3, SLC35F6, SLC35G1, SLC36A1, SLC37A1, SLC37A4, SLC38A12, SLC38A5, SLC38A9, SLC39A1, SLC39A11, SLC39A14,
SLC39A7, SLC39A8, SLC39A9, SLC3A2, SLC41A1, SLC41A3, SLC43A2, SLC44A3, SLC45A3, SLC45A4, SLC46A3, SLC49A4, SLC4A7, SLC50A1, SLC52A2, SLC52A3, SLC5A6, SLC5A9, SLC60A1, SLC61A1, SLC66A2, SLC6A14, SLC6A17, SLC6A6, SLC71A1,
SLC7A8, SLC7A9, SLC8A1, SLC8B1, SLC9A1, SLC9A2, SLC9A6, SLC9A8, SLC9A9, SLCO2A1, SLCO2B1, SLCO3A1, SLIRP, SLIT2, SLIT3, SLMAP, SMAD2, SMAD3, SMAD6, SMAD9, SMAP1, SMAP2, SMARCA2, SMARCA4, SMARCAD1,
SMARCAL1, SMARCB1, SMARCC1, SMARCC2, SMARCD1, SMC3, SMG7, SMIM11, SMIM15, SMNDC1, SMO, SMPD2, SMPD4, SMU1, SMYD1, SMYD2, SNAI2, SNAP23, SNAP29, SND1, SNF8, SNORC, SNRK, SNRNP200, SNRNP40,
SNRPA, SNRPD2, SNRPG, SNTB2, SNW1, SNX1, SNX13, SNX14, SNX17, SNX18, SNX19, SNX27, SNX29, SNX3, SNX30, SNX5, SNX7, SNX9, SOBP, SOCS3, SOCS5, SOCS6, SOD2, SOD3, SORBS3,
SORCS1, SORCS2, SORD, SOS1, SOS2, SOX13, SOX17, SOX9, SP1, SP110, SP2, SP3, SPAG1, SPAG5, SPAG9, SPAST, SPATS2, SPATS2L, SPCS3, SPECC1L, SPG11, SPG7, SPI1, SPINK4, SPINT1,
SPNS2, SPO11, SPOCK2, SPOCK3, SPON1, SPOP, SPOPL, SPPL2A, SPPL3, SPRED1, SPRED2, SPRED3, SPRY1, SPRY2, SPRYD7, SPTAN1, SPTLC2, SPTLC3, SQLE, SRC, SRCAP, SREK1IP1, SRGAP2, SRP68, SRP72,
SRPK1, SRPRB, SRRT, SRSF10, SRSF11, SRSF2, SRSF4, SRSF5, SRSF6, SRSF7, SRSF9, SRXN1, SS18, SS18L2, SSB, SSBP1, SSBP4, ssc-miR-1249, ssc-miR-139-5p, ssc-miR-199b-5p, ssc-miR-296-5p, ssc-miR-30a-5p, ssc-miR-455-3p, ssc-miR-769-3p, SSH1,
SSH3, SSPN, SSR1, SSR3, SSR4, SSTR5, ST14, ST3GAL2, ST3GAL3, ST6GAL1, ST6GALNAC2, ST6GALNAC4, ST7, ST7L, ST8SIA1, STAG2, STAM, STAM2, STARD10, STARD3, STARD5, STARD7, STAT2, STAT5A, STAT5B,
STAU1, STAU2, STBD1, STEAP3, STIL, STIP1, STK16, STK17A, STK17B, STK24, STK25, STK3, STK35, STK36, STK38, STON2, STOX2, STRADB, STRBP, STRN, STRN4, STUB1, STX17, STX18, STX2,
STX5, STX7, STXBP1, STXBP3, STXBP6, SUCLA2, SUCLG2, SUCO, SUDS3, SUFU, SULF1, SULF2, SULT2A1, SULT4A1, SUN2, SUOX, SUPT20H, SUPT3H, SUPT4H1, SUPT5H, SUPT7L, SUPV3L1, SUSD6, SUZ12, SVEP1,
SVIL, SYAP1, SYF2, SYN2, SYNCRIP, SYNE1, SYNE2, SYNE4, SYNGAP1, SYNM, SYNPO2L, SYPL1, SYT1, SYT12, SYT9, SYTL2, SZT2, TAB1, TAB3, TACSTD2, TADA1, TADA2A, TADA2B, TADA3, TAF1,
TAF10, TAF15, TAF2, TAF4, TAF5L, TAF9B, TAL1, TANC1, TANC2, TANGO2, TAOK2, TAOK3, TAP1, TAPBPL, TAPT1, TARBP1, TARDBP, TASOR, TATDN2, TAX1BP3, TBC1D10A, TBC1D13, TBC1D22A, TBC1D23, TBC1D30,
TBC1D5, TBC1D8B, TBC1D9, TBCB, TBL2, TBX20, TBX3, TBXAS1, TC2N, TCAF1, TCEA1, TCEANC, TCERG1, TCF21, TCF25, TCF4, TCF7L2, TCP1, TCTN1, TDG, TDP2, TDRD3, TEAD3, TEAD4, TEK,
TENM1, TENM3, TENT5C, TEP1, TERF2, TES, TESK1, TET1, TET3, TEX261, TEX264, TFAM, TFB1M, TFCP2L1, TFE3, TFEB, TFG, TFPT, TFRC, TG, TGFB2, TGFBR1, TGFBR3, TGFBRAP1, THAP11,
THOC1, THOC2, THOC7, THRA, THRB, THY1, TIA1, TIAL1, TIMCC, TIMM50, TINAGL1, TIPARP, TJP2, TKT, TKTL2, TLCD3A, TLE1, TLE2, TLE4, TLK1, TLN1, TLN2, TLR2, TLR5, TLR8,
TM2D2, TM2D3, TM4SF1, TM7SF3, TM9SF4, TMA7, TMBIM1, TMBIM4, TMC4, TMC7, TMCC3, TMCO1, TMED3, TMED4, TMED8, TMEFF2, TMEM106B, TMEM115, TMEM116, TMEM127, TMEM128, TMEM139, TMEM165, TMEM167B, TMEM170A,
TMEM175, TMEM176B, TMEM181, TMEM184A, TMEM184B, TMEM184C, TMEM191C, TMEM192, TMEM203, TMEM209, TMEM214, TMEM222, TMEM229B, TMEM231, TMEM243, TMEM245, TMEM248, TMEM254, TMEM255A, TMEM259, TMEM260, TMEM263, TMEM278, TMEM33, TMEM37,
TMEM39A, TMEM41A, TMEM41B, TMEM43, TMEM51, TMEM62, TMEM63A, TMEM63B, TMEM65, TMEM68, TMEM70, TMEM74, TMEM87A, TMLHE, TMOD3, TMPRSS2, TMTC1, TMTC2, TMTC3, TMTC4, TMUB1, TMX1, TMX3, TMX4, TNFAIP3,
TNFRSF11A, TNFRSF12A, TNFRSF18, TNFRSF1A, TNFSF12, TNIP1, TNKS, TNKS2, TNNC1, TNNI1, TNPO1, TNPO3, TNRC18, TNRC6A, TNRC6B, TNRC6C, TNS1, TNXB, TOM1L1, TOMM20, TOMM7, TOP1, TOP2A, TOP2B, TOR1AIP1,
TOR3A, TOR4A, TOX3, TOX4, TP23, TP53BP1, TP53BP2, TP53INP2, TP53RK, TPCN1, TPD52, TPP2, TPPP, TPR, TPRA1, TPST1, TPX2, TRA2A, TRA2B, TRADD, TRAF1, TRAF3IP2, TRAF4, TRAF5, TRAK2,
TRANK1, TRAPPC2L, TRAPPC4, TRAPPC6B, TRAPPC8, TRAPPC9, TRARG1, TRDMT1, TRERF1, TRHDE, TRIAP1, TRIM14, TRIM23, TRIM24, TRIM25, TRIM26, TRIM27, TRIM33, TRIM39, TRIM44, TRIM47, TRIM66, TRIM8, TRIM9, TRIP11,
TRMT10A, TRMT112, TRMT2A, TRMT6, TRPC1, TRPC4, TRPC4AP, TRPM7, TRPS1, TRPV5, TRRAP, TRUB1, TRUB2, TSC1, TSC22D2, TSEN15, TSHZ1, TSKU, TSLIG3A, TSN, TSNAX, TSPAN13, TSPAN14, TSPAN7, TSPAN9,
TSPYL1, TSPYL2, TST, TSTD1, TTC1, TTC13, TTC22, TTC28, TTC3, TTC31, TTC33, TTC39A, TTC39C, TTC7B, TTC9C, TTLL1, TTLL10, TTLL12, TTLL3, TTLL5, TTYH3, TUBB4A, TUBG2, TULP4, TUSC3,
TUT4, TUT7, TVP23C, TWF1, TWF2, TWSG1, TXN, TXN2, TXNDC11, TXNDC12, TXNDC17, TXNDC5, TXNL1, TXNRD1, TYMS, TYROBP, TYSND1, U2AF1L4, U2SURP, UAP1, UBALD1, UBALD2, UBAP2L, UBD, UBE2A,
UBE2H, UBE2K, UBE2N, UBE2Q1, UBE2W, UBE2Z, UBE3B, UBE3C, UBE4B, UBFD1, UBL5, UBL7, UBLCP1, UBP1, UBQLN4, UBR1, UBR2, UBTD1, UBTD2, UBTF, UBXN1, UBXN2B, UBXN4, UBXN7, UCHL3,
UCHL5, UFC1, UFD1, UFL1, UFM1, UGCG, UGDH, UGGT1, UGP2, UGT1A6, UHMK1, UHRF2, ULK1, UMPS, UNC119, UNC13D, UNC45B, UNC50, UNK, UPF3B, UPK3BL2, UPP1, UPTI, UQCC2, UQCR10,
UQCRC1, UQCRFS1, UROS, USF1, USF3, USO1, USP10, USP12, USP15, USP19, USP25, USP3, USP30, USP32, USP34, USP38, USP4, USP8, USPL1, UST, UTP23, UVRAG, UXS1, VAC14, VAMP3,
VAMP4, VAMP7, VAPA, VARS2, VASH1, VAX1, VBP1, VCAN, VDAC2, VEGFD, VEZT, VHL, VIPR1, VIRMA, VKORC1L1, VLDLR, VMA12, VMA21, VMP1, VPS13B, VPS13D, VPS26A, VPS26C, VPS35, VPS35L,
VPS36, VPS37A, VPS39, VPS41, VPS4A, VPS4B, VPS53, VPS72, VSIG10, VSIG4, VSIR, VSTM2A, VSTM4, VTA1, VTI1A, VTN, VWA5B2, VWF, WARS1, WASF2, WASHC1, WASHC4, WASL, WBP1, WBP11,
WBP1L, WDFY3, WDR13, WDR19, WDR20, WDR25, WDR26, WDR31, WDR4, WDR43, WDR47, WDR48, WDR55, WDR59, WDR7, WDR70, WDR75, WDR86, WDTC1, WFDC1, WHR1, WIPF1, WIPF2, WLS, WNK1,
WNK2, WNT10B, WNT2B, WRN, WSB2, WSCD1, WT1, WTAP, WWC1, WWOX, WWP1, WWP2, WWTR1, XIAP, XK, XKR4, XKR6, XPC, XPNPEP1, XPNPEP3, XPO1, XPO5, XPO6, XPO7, XPOT,
XRN1, XRN2, YAP1, YBX1, YIPF1, YIPF2, YLPM1, YPEL1, YWHAG, ZBP1, ZBTB10, ZBTB11, ZBTB16, ZBTB22, ZBTB38, ZBTB39, ZBTB41, ZBTB43, ZBTB44, ZBTB47, ZBTB7A, ZC3H13, ZC3H14, ZC3H15, ZC3H7A,
ZC3HAV1, ZCCHC14, ZCCHC17, ZCCHC2, ZCCHC24, ZCCHC7, ZDHHC14, ZDHHC16, ZDHHC17, ZDHHC20, ZDHHC3, ZDHHC6, ZDHHC9, ZEB2, ZER1, ZFAND2B, ZFAND5, ZFC3H1, ZFHX3, ZFP14, ZFP64, ZFPM2, ZFYVE1, ZFYVE21, ZGPAT,
ZHX1, ZKSCAN1, ZMIZ1, ZMIZ2, ZMYM2, ZMYM3, ZMYM4, ZMYND11, ZMYND8, ZNF106, ZNF142, ZNF148, ZNF207, ZNF217, ZNF239, ZNF280B, ZNF280C, ZNF281, ZNF292, ZNF318, ZNF326, ZNF329, ZNF362, ZNF384, ZNF385A,
ZNF398, ZNF423, ZNF436, ZNF445, ZNF462, ZNF507, ZNF511, ZNF516, ZNF565, ZNF606, ZNF609, ZNF618, ZNF644, ZNF664, ZNF689, ZNF70, ZNF703, ZNF706, ZNF75D, ZNF792, ZNF800, ZNF827, ZNF831, ZNF862, ZNRF2,
ZNRF3, ZRANB1, ZRANB2, ZSCAN29, ZSWIM6, ZXDC, ZYG11B

Genes annotated directly: confidence 2, Array (892):
A0A286ZUD7_PIG, A0A287B6B5_PIG, A0A287BDP1_PIG, A0A5G2QBT0_PIG, A0A5G2QCF0_PIG, A0A5G2QKX6_PIG, A1CF, A2M, ABCA5, ABCB7, ABCC2, ABHD16A, ABHD2, ABI3BP, ABLIM1, ACO2, ACOX1, ACSL4, ACTC1, ACTG1, ACTN1, ACTN4, ACTR10, ACTR1A, ACTR2,
ACTR3, ADAM28, ADD3, ADGRA2, ADGRE5, ADGRG1, ADNP, ADRA2A, AGFG1, AGPAT1, AGPS, AGR2, AHCYL2, AHNAK, AIDA, AIMP1, AKAP13, AKR1A1, ALG11, ANG, ANKRD17, ANKRD9, ANO6, ANPEP, ANTXR1,
ANTXR2, ANXA11, ANXA2, ANXA5, AP3M1, APEX1, APLP2, ARCN1, ARF1, ARFGAP3, ARHGAP5, ARHGEF26, ARID2, ARL6IP5, ARL6IP6, ARPC1A, ARPC1B, ARRDC4, ARSA, ARVCF, ASIC1, ATAT1, ATF4, ATF6, ATF6B,
ATF7IP, ATG4A, ATP11B, ATP1B1, ATP2A3, ATP5F1A, ATP5F1B, ATP5IF1, ATP5MC2, ATP6V0C, ATP6V0E1, ATP6V1B1, ATP8, ATP8B1, ATP9A, ATRAID, ATXN1, ATXN2, B4GALT1, B4GALT5, BACE2, BAG3, BAG6, BAZ2B, BBX,
BCAT2, BCL7C, BGN, BHLHE40, BICC1, BIRC6, BMP4, BMPR2, BNIP3, BNIP3L, BRAF, BRD2, BSCL2, BSG, C1QA, C1QB, C1QTNF6, C7, CA2, CALD1, CALM1, CALU, CAMK2G, CAP1, CAPN2,
CAPZB, CAV1, CAVIN2, CAVIN3, CCDC25, CCDC80, CCN1, CCN2, CCND2, CCNI, CCNT2, CD164, CD47, CD55, CD59, CD9, CDC42, CDC45, CDIPT, CDKN1B, CDS2, CEBPD, CERS2, CES1, CETN2,
CFH, CFI, CHMP4A, CHP1, CHPF2, CHRDL1, CHRDL2, CITED2, CKB, CKMT1A, CLDN10, CLDN11, CLDN3, CLDN4, CLDND1, CLIC4, CLINT1, CLTC, CMPK1, CNGB1, CNIH4, CNN3, CNOT1, COL14A1, COL3A1,
COL5A1, COL5A2, COL6A2, COPA, COPG1, COPZ1, COX4I1, COX5A, COX6A1, COX7A2L, CPD, CPED1, CPXM2, CREB3L2, CREG1, CRIM1, CRISPLD2, CSDE1, CSNK2A1, CST3, CSTB, CTDSPL, CTNNB1, CTRC, CTSB,
CTSC, CTSH, CTSV, CXCL12, CYBRD1, CYTH1, DAAM2, DAB2, DAD1, DAZAP2, DBNDD2, DCAF7, DCN, DCTN4, DDAH1, DDOST, DDR1, DDR2, DDX17, DDX6, DEGS1, DES, DGCR2, DHRS3, DLG5,
DNAJC3, DPP7, DPT, DPY30, DPYSL2, DUOX2, DUSP1, DYNLL2, DYNLRB1, DYRK1A, ECE2, EDF1, EEF1B2, EGLN3, EIF1, EIF2A, EIF3H, EIF3K, EIF3L, EIF4A1, EIF4A2, EIF4EBP2, EIF4G1, EIF4G3, EIF4H,
EIF5, EIF5A, EIF6, ELF3, ELN, ELOVL5, ELP3, EMP2, EMP3, ENO1, ENTPD1, ENTPD5, EPB41L1, EPB41L4B, EPHA4, EPHX1, EPRS1, ERCC3, ERGIC1, ERGIC2, ERP44, ESD, ETV6, EWSR1, EXOC2,
EXOC4, EXOSC7, F11R, F1RNZ2_PIG, FBLN1, FBN1, FBXL20, FBXO21, FBXO32, FCGRT, FEM1B, FERMT2, FGFR2, FGL2, FKBP10, FLNB, FLOT1, FMOD, FNDC3B, FOXK2, FOXN3, FOXO3, FRAS1, FRMD6, FRY,
FRYL, FUBP1, FXYD2, FXYD3, FXYD6, FYCO1, FZD5, G3BP1, GAB1, GABARAP, GABBR1, GALNT10, GAMT, GANAB, GBA1, GDI2, GET4, GFPT1, GGN, GHITM, GJA1, GLG1, GLIS3, GLT8D1, GLTP,
GLUD1, GLUL, GNA13, GNAI2, GNAZ, GOLM1, GOLPH3L, GOSR1, GOT2, GP2, GPAT4, GPM6B, GPX2, GPX4, GRN, GSC2, GSK3B, GSR, GTF2A2, GYG1, H1-3, H3-3A, HACD2, HACD3, HADH,
HDAC1, HECTD2, HHEX, HIF1A, HIPK1, HLA-DRA, HMBOX1, HMGN4, HNF1B, HNRNPA1, HNRNPF, HNRNPK, HNRNPL, HNRNPUL1, HSD17B8, HSP90AA1, HSP90AB1, HSP90B1, HSPA5, HSPA8, HSPB6, HSPD1, HTRA1, HUWE1, I3LBH4_PIG,
ID2, IDH2, IGBP1, IGF1, IGFBP5, IGFBP7, IKZF3, IL1R1, IL6ST, ILRUN, IPO5, IQGAP1, IRAG1, IRAK3, ISG12(A), IST1, ITGA1, ITGA2, ITGA3, ITGA8, ITGA9, ITGB1, ITIH5, ITM2C, ITPA,
ITPR3, IVNS1ABP, JAZF1, JMJD1C, JOSD1, JUP, KANK4, KARS1, KCNMA1, KCNMB1, KIDINS220, KIFBP, KIRREL1, KLF3, KLF6, KLHL24, KMO, KMT2A, KMT2E, KNG1, KRT18, KRT20, KRTCAP2, LAMA2-2, LAMB1,
LAMC1, LAMTOR5, LAPTM4A, LAPTM4B, LARP1, LDHB, LENG8, LGALS4, LGALS8, LGALS9, LIMA1, LOC100127131, LOC100154071, LOC100158121-2, LOC100513889, LOC100515348, LOC100515554, LOC100517166, LOC100621389-5, LOC100624648, LOC100624650, LOC100737768, LOC100739719, LOC102164863, LOC102165761,
LPCAT3, LPP, LRRC28, LTA4H, LY6G5B, MAB21L3, MACF1, MAGED1, MAOA, MAPK1, MAPK1IP1L, MAPRE1, MAPRE2, MAX, MBNL1, MBNL2, MCL1, MCOLN2, MDH1, MDH2, MEAF6, MED13, MED13L, MEF2D, MGP,
MICAL2, MICU2, MIR210, MIR328, MLEC, MMADHC, MMP13, MMP2, MORF4L1, MORF4L2, MPZL1, MRPL17, MRPS10, MSL3, MSN, MSRB3, MTCH1, MTCL2, MUC1, MUC4, MYADM, MYH11, MYL12A, MYLK, MYO1D,
MYOF, NACA, NBR1, NCK2, NCKAP1, NCOA1, NCOA6, ND4L, NDRG1, NDUFA12, NDUFB8, NDUFV2, NDUFV3, NELFCD, NF1, NFAT5, NFE2L1, NFE2L2, NFIB, NIBAN1, NID1, NISCH, NPTN, NR1I2, NR2F2,
NRAS, NSD3, NTN1, NUCKS1, NUDT3, NUDT4, NUFIP2, OAS2, ODF2, OGA, OLA1, ONECUT2, OSTN, OTUD5, OXA1L, P4HA1, PABPC1, PABPN1, PAK1, PAK2, PARVA, PBX1, PBX2, PCBP1, PCBP2,
PCK1, PCMTD1, PCOLCE, PCYOX1, PDCD6IP, PDE4D, PDGFD, PDGFRA, PDHA1, PDIA3, PDIA4, PDIA6, PERP, PFKP, PFN2, PGAM1, PGK1, PGM5, PGRMC2, PHF20L1, PHYH, PI16, PI4KA, PIAS1, PICALM,
PIGB, PIGR, PIK3C2A, PIK3C3, PIK3R1, PKIG, PKM, PLCB4, PLD1, PLD3, PLEKHA6, PLOD2, PLP2, PLPP1, PLPP2, PLPP3, PLS1, PLS3, PLTP, PNRC1, PNRC2, POLDIP3, POLR2F, POPDC2, POSTN,
PPARGC1A, PPIA, PPIB, PPM1A, PPP1CB, PPP1CC, PPP1R12A, PPP1R2, PPP2CB, PPP2R1A, PPP3CB, PPP4R3B, PPT2, PRDM2, PRDX1, PRELP, PRIMA1, PRKAR2A, PRKCA, PRNP, PRPF8, PRRC2A, PRRC2C, PRRX2, PRSS36,
PRUNE2, PSAP, PSENEN, PSMA4, PSMB1, PSMB4, PSMB6, PTBP3, PTGIS, PTMA, PTP4A1, PTPRK, PTPRS, PXK, QDPR, QKI, R3HDM2, RAB10, RAB11FIP2, RAB15, RAB1A, RAB5A, RAB7A, RACK1, RAD23B,
RALGAPB, RARRES2, RASSF2, RB1CC1, RBM39, RBM47, RBMX, REEP3, REXO2, RGS2, RGS5, RHBDD2, RHOB, RIDA, RND3, RNF10, RNF38, RNF4, ROMO1, RPL10A, RPL12, RPL14, RPL19, RPL24, RPL34,
RPL36AL, RPL4, RPL5, RPL6, RPL8, RPN1, RPRD2, RPS18, RPS24, RPS5, RPS6, RPS7, RPS9, RPSA, RRAGA, RRAS, RRBP1, RTN3, S100A11, S100A6, SAP18, SAT1, SCARB2, SDC1, SDC4,
SDCBP, SDHA, SEC24D, SEC31A, SEL1L, SELENOF, SELENOP, SEMA3D, SERP1, SERPINF1, SERPINH1, SETBP1, SF3A1, SF3B1, SFRP1, SFT2D1, SGSH, SIAE, SIDT1, SLA-11, SLA-2, SLA-6, SLA-DMA, SLA-DQA, SLA-DQB1,
SLA-DRB1, SLAIN2, SLC13A1, SLC1A1, SLC25A3, SLC25A5, SLC29A1, SLC2A3, SLC38A2, SLC3A1, SLC40A1, SLC44A1, SLC5A1, SLC6A8, SLC7A7, SLC9A3, SLK, SMAD4, SMARCA5, SMPD3, SMTN, SNU13, SOD1, SON, SORBS1,
SORBS2, SORT1, SPCS2, SPINT2, SQOR, SREBF2, SRF, SRGN, SRI, SRPRA, SRPX, SRRM2, SRSF1, SRSF3, ssc-miR-150, ssc-miR-181d-5p, ssc-miR-202-5p, ssc-miR-499-5p, ST13, STAT1, STAT3, STIM1, STOM, STT3A, STT3B,
STX16-NPEPL1, SUCLG1, SUMO2, SURF4, SYNGR1, SYNJ2BP, SYNPO2, SZRD1, TAB2, TACC1, TAGLN2, TAOK1, TAX1BP1, TBCD, TBL1XR1, TCN2, TEAD1, TENT5A, TET2, TFPI2, TGFBR2, TGM2, THBS1, THBS2, THRAP3,
THSD4, TIMP1, TIMP2, TIMP3, TJP1, TLR4, TM4SF4, TM9SF2, TM9SF3, TMC5, TMED10, TMED2, TMEM131, TMEM141, TMEM144, TMEM176A, TMEM45A, TMEM45B, TMEM47, TMEM54, TMEM98, TMEM9B, TNFRSF1B, TNS3, TOMM22,
TP53INP1, TPI1, TPM1, TPM2, TRAK1, TRAM1, TRAM2, TRIOBP, TRIP12, TSC22D1, TSPAN1, TSPAN3, TTBK1, TUBB, TXNDC15, TXNIP, UBA1, UBA3, UBAP2, UBB, UBE2J1, UBE2L3, UBE4A, UBN2, UBR4,
UNC5B, UQCRC2, USP22, USP24, USP7, USP9X, UTRN, VAPB, VCL, VCP, VDAC3, VEGFA, VEZF1, VGLL3, VIL1, VKORC1, VPS28, VPS29, WAC, WASHC5, WDR82, WFDC2, WSB1, XBP1, YBX3,
YEATS2, YIPF3, YPEL5, YWHAH, YWHAQ, YWHAZ, ZAR1, ZBTB17, ZBTB20, ZBTB7C, ZFAND3, ZFP36L1, ZFP36L2, ZMAT2, ZNF652, ZYX, ZZEF1

Genes annotated directly: confidence 3, Array (76):
RPS4X, ND3, JAK1, COX1, LUM, SSR2, SPP1, ANXA4, ND4, ssc-miR-10a-5p, LOC100519675, YWHAB, ACTG2, CES3, ND2, ATP1A1, FAM3B, COL1A2, TAGLN, COX2, SDHB, CFL1, IGF2, TSC22D3, COX3,
COL6A3, SPARC, MYL9, FKBP1A, TM4SF20, ARPC2, TMBIM6, FHL1, SLC31A1, SPARCL1, MAL2, FN1, ND1, ATP5MC1, DDX39B, RPS12, EEF1A1, GNAS, COL6A1, ITM2B, CYTB, APP, TLR3, JCHAIN, ACTA2,
TMEM59, GC, ND5, KRT8, MUC13, ACTB, LOC100737113, LGALS2, SLC26A3, SLC4A4, TMSB10, B2M, GPI, LAMP2, RPS3, SLC44A4, FTL, MMP7, GAPDH, VIM, SERPINA1, TUBA4A, ATP6, TMSB4X, LGMN,
KLF5

Identifier: BTO:0000493
Parent terms: is a bladder
